SNORD29 (Homo sapiens): relations recorded in curated interaction databases

SNORD29 interacts with TNIP2 (BioGRID) [PMID 27609421].